Organism: Homo sapiens
Source: Harmonizome dataset COSMIC Cell Line Gene CNV Profiles
Set type: cell line
Association: gene-cell line associations by copy number variation of gene across cell lines
Measurement: copy number variation by microarray

High copy number (218):
CD59, NIPA2, NIPA1, WHAMMP3, GOLGA8IP, CSTF3-DT, MIR1258, LOC283683, GOLGA8EP, C11orf91, CAPRIN1, HERC2P2, CSTF3, LINC00294, TCP11L1, TUBGCP5, CWC22, KIAA1549L, LMO2, FBXO3, GOLGA8S, CYFIP1, ABHD1, MPV17, TCF23,
DPYSL5, KHK, SLC5A6, EHF, CAD, SLC30A3, ATRAID, HIPK3, DNAJC5G, MAPRE3, TMEM214, GOLGA6L2, OST4, UCN, AGBL5, NAT10, CAT, CGREF1, PREB, TRIM54, EMILIN1, MIR4263, PDE11A, EIF2B4, ZNF385B,
SNORA17B, SESTD1, NRBP1, FTH1P3, GPN1, SNX17, SUPT7L, ZNF513, PJVK, ZNF512, TTN-AS1, HIVEP1, GTF3C2, RBKS, PRKRA, MIR548N, FNDC4, PPM1G, FKBP7, SPATA31H1, KRTCAP3, BABAM2, TTN, CCDC141, OSBPL6,
IFT172, SLC4A1AP, BABAM2-AS1, EDN1, PLEKHA3, GCKR, CCDC121, MRPL33, RBM45, ZBTB45, ZNF324B, ZSCAN22, ZNF418, ZNF584, C19orf18, ZNF324, A1BG-AS1, LOC646862, ZNF329, ZNF837, A1BG, ZNF256, LOC100128398, ZNF497, ZNF606,
SLC27A5, LINC00662, ADTRP, ZNF446, TRIM28, MIR4754, ZNF544, ZNF8, ZNF274, ZNF132, ZSCAN18, RPS5, CHMP2A, ZSCAN1, AMZ2P1, GNA13, RAG2, MIR4315-1, TRAF6, IFTAP, RAG1, PAMR1, FJX1, SMURF2, ARHGAP27P1,
RGS9, MIR3973, PLEKHM1P1, TRIM44, PDHX, MIR1343, SLC1A2, CEP112, APIP, RTP4, MASP1, RTP1, CD44, LINC00906, LOC100505835, SCIN, ARL4A, TMEM106B, POP4, VWDE, PLEKHF1, C19orf12, THSD7A, LOC284395, VSTM2B,
URI1, CCNE1, CCN3, TAF2, DSCC1, ENPP2, DEPTOR, MTBP, SNTB1, COL14A1, MRPL13, GOLGA6L1, GOLGA8DP, ZNF728, ZNF730, ZNF724, ZNF91, ABTB2, ELF5, ZNF254, ZNF675, HAVCR1P1, ZNF726, MZF1, LOC100131691,
RPSA2, ZNF681, ZNF135, UBE2M, MIR4509-1, LRRC37A3, FAM181B, CHEK2P2, HERC2P3, PRCP, AXIN2, COMMD9, PRR5L, ANKRD42, PCF11, PHACTR1, CCDC90B, GOLGA6L6, GOLGA8CP, HERC2P7, DLG2, LDLRAD3, MIR4300, SNORA70E, RAB30,
REREP3, SST, RTP2, BCL6, LOC100131635, NBEAP1, POTEB, NF1P2, LOC727924, LOC646214, OR4N4, OR4N3P, OR4M2, CXADRP2, LPP-AS2, FLJ42393, LPP, SNORD77

Low copy number (12):
BAGE3, BAGE, POTEF, UGT2B28, SH3GL2, TEKT4P2, CNTLN, GSTT4, TPTE, LOC391322, GSTTP2, GSTT1

Gene set: HCC1806
disease: primary acantholytic squamous cell carcinoma (Cell Line Ontology, CLO_0003644)
